proximal straight tubule, outer medullary portion
Mus musculus, Alliance of Genome Resources curated wild-type expression

Identifier: EMAPA:28862
Parent terms: part of loop of Henle, outer medullary portion; part of proximal straight tubule
Aspect: anatomical structure

Genes expressed here (127):
- Slc9a8 (solute carrier family 9 (sodium/hydrogen exchanger), member 8): (TS28, RNA in situ)
- Acadm (acyl-Coenzyme A dehydrogenase, medium chain): (TS26, RNA in situ); (TS28, RNA in situ)
- Hhex (hematopoietically expressed homeobox): (TS28, RNA in situ)
- Slc6a15 (solute carrier family 6 (neurotransmitter transporter), member 15): (TS28, RNA in situ); (TS26, RNA in situ)
- Gm2a (GM2 ganglioside activator protein): (TS28, RNA in situ)
- Pole3 (polymerase (DNA directed), epsilon 3 (p17 subunit)): (TS27, RNA in situ)
- Aggf1 (angiogenic factor with G patch and FHA domains 1): (TS27, RNA in situ)
- Slc60a2a (solute carrier family 60 member 2A): (TS28, RNA in situ)
- Ugt2b37 (UDP glucuronosyltransferase 2 family, polypeptide B37): (TS28, RNA in situ)
- Igsf5 (immunoglobulin superfamily, member 5): (TS26, RNA in situ)
- Dlst (dihydrolipoamide S-succinyltransferase): (TS26, RNA in situ); (TS28, RNA in situ)
- Ace (angiotensin I converting enzyme): (TS28, RNA in situ)
- Slc22a12 (solute carrier family 22 (organic anion/cation transporter), member 12): (TS26, RNA in situ)
- Slc5a1 (solute carrier family 5 (sodium/glucose cotransporter), member 1): (TS26, RNA in situ)
- Rorc (RAR-related orphan receptor gamma): (TS27, RNA in situ)
- Aadac (arylacetamide deacetylase): (TS26, RNA in situ); (TS28, RNA in situ)
- Ugt1a10 (UDP glycosyltransferase 1 family, polypeptide A10): (TS26, RNA in situ)
- Por (cytochrome p450 oxidoreductase): (TS26, RNA in situ); (TS28, RNA in situ)
- Lig1 (ligase I, DNA, ATP-dependent): (TS28, RNA in situ)
- Tfap2b (transcription factor AP-2 beta): (TS27, RNA in situ)
- Acox1 (acyl-Coenzyme A oxidase 1, palmitoyl): (TS28, RNA in situ)
- Sorl1 (sortilin-related receptor, LDLR class A repeats-containing): (TS26, RNA in situ)
- Anapc11 (anaphase promoting complex subunit 11): (TS27, RNA in situ)
- Lef1 (lymphoid enhancer binding factor 1): (TS27, RNA in situ)
- Ugt1a2 (UDP glucuronosyltransferase 1 family, polypeptide A2): (TS26, RNA in situ)
- C130073F10Rik (RIKEN cDNA C130073F10 gene): (TS28, RNA in situ)
- Pter (phosphotriesterase related): (TS28, RNA in situ); (TS26, RNA in situ)
- Gcnt1 (glucosaminyl (N-acetyl) transferase 1, core 2): (TS28, RNA in situ); (TS26, RNA in situ)
- Gclc (glutamate-cysteine ligase, catalytic subunit): (TS28, RNA in situ)
- Vill (villin-like): (TS28, RNA in situ)
- Cyp2j6 (cytochrome P450, family 2, subfamily j, polypeptide 6): (TS28, immunohistochemistry) PMID:10364221
- Slc47a1 (solute carrier family 47, member 1): (TS26, RNA in situ); (TS28, RNA in situ)
- Enpp2 (ectonucleotide pyrophosphatase/phosphodiesterase 2): (TS26, RNA in situ)
- Gss (glutathione synthetase): (TS26, RNA in situ); (TS28, RNA in situ)
- Slc22a8 (solute carrier family 22 (organic anion transporter), member 8): (TS25, RNA in situ) PMID:10087192
- Hoxa13 (homeobox A13): (TS26, RNA in situ)
- Adh1 (alcohol dehydrogenase 1 (class I)): (TS28, RNA in situ)
- Snrpa1 (small nuclear ribonucleoprotein polypeptide A'): (TS26, RNA in situ)
- Syne4 (spectrin repeat containing, nuclear envelope family member 4): (TS26, RNA in situ)
- Slc18a1 (solute carrier family 18 (vesicular monoamine), member 1): (TS28, RNA in situ)
- Fxyd2 (FXYD domain-containing ion transport regulator 2): (TS28, RNA in situ); (TS26, RNA in situ)
- Stxbp2 (syntaxin binding protein 2): (TS28, immunohistochemistry) PMID:10469351
- Aqp1 (aquaporin 1): (TS28, immunohistochemistry) PMID:19367412; (TS28, RNA in situ)
- Prdx5 (peroxiredoxin 5): (TS27, RNA in situ)
- Sord (sorbitol dehydrogenase): (TS28, RNA in situ)
- Ppm1l (protein phosphatase 1 (formerly 2C)-like): (TS26, RNA in situ)
- Gsta4 (glutathione S-transferase, alpha 4): (TS26, RNA in situ)
- Dld (dihydrolipoamide dehydrogenase): (TS26, RNA in situ)
- Slc39a8 (solute carrier family 39 (metal ion transporter), member 8): (TS26, RNA in situ)
- Nr1h4 (nuclear receptor subfamily 1, group H, member 4): (TS28, RNA in situ)
- Kcnj15 (potassium inwardly-rectifying channel, subfamily J, member 15): (TS26, RNA in situ)
- Slc19a1 (solute carrier family 19 (folate transporter), member 1): (TS26, RNA in situ)
- Ndel1 (nudE neurodevelopment protein 1 like 1): (TS28, RNA in situ)
- Slc6a18 (solute carrier family 6 (neurotransmitter transporter), member 18): (TS26, RNA in situ); (TS28, RNA in situ)
- Sdhd (succinate dehydrogenase complex, subunit D, integral membrane protein): (TS26, RNA in situ)
- Mecom (MDS1 and EVI1 complex locus): (TS27, RNA in situ)
- Glul (glutamate-ammonia ligase): (TS26, RNA in situ)
- Acox2 (acyl-Coenzyme A oxidase 2, branched chain): (TS28, RNA in situ)
- Slc7a9 (solute carrier family 7 (cationic amino acid transporter, y+ system), member 9): (TS26, RNA in situ)
- Aktip (AKT interacting protein): (TS26, RNA in situ)
- Idh1 (isocitrate dehydrogenase 1 (NADP+), soluble): (TS26, RNA in situ)
- Foxj2 (forkhead box J2): (TS27, RNA in situ)
- Rsf1 (remodeling and spacing factor 1): (TS27, RNA in situ)
- Lrp2 (low density lipoprotein receptor-related protein 2): (TS28, RNA in situ); (TS26, RNA in situ)
- Slco4c1 (solute carrier organic anion transporter family, member 4C1): (TS28, RNA in situ)
- Apom (apolipoprotein M): (TS28, RNA in situ)
- Gsta1 (glutathione S-transferase, alpha 1 (Ya)): (TS28, RNA in situ); (TS27, RNA in situ)
- Preb (prolactin regulatory element binding): (TS27, RNA in situ)
- Krt8 (keratin 8): (TS26, RNA in situ)
- Hnf1b (HNF1 homeobox B): (TS27, RNA in situ)
- Fggy (FGGY carbohydrate kinase domain containing): (TS28, RNA in situ); (TS26, RNA in situ)
- Acat2 (acetyl-Coenzyme A acetyltransferase 2): (TS26, RNA in situ)
- Fmo2 (flavin containing monooxygenase 2): (TS28, RNA in situ)
- Slc27a2 (solute carrier family 27 (fatty acid transporter), member 2): (TS26, RNA in situ); (TS28, RNA in situ)
- Slco1a1 (solute carrier organic anion transporter family, member 1a1): (TS28, RNA in situ)
- Slc43a2 (solute carrier family 43, member 2): (TS26, RNA in situ)
- Slc13a3 (solute carrier family 13 (sodium-dependent dicarboxylate transporter), member 3): (TS26, RNA in situ)
- Slc13a1 (solute carrier family 13 (sodium/sulfate symporters), member 1): (TS28, RNA in situ)
- Pdha1 (pyruvate dehydrogenase E1 alpha 1): (TS26, RNA in situ)
- Slc22a19 (solute carrier family 22 (organic anion transporter), member 19): (TS26, RNA in situ); (TS28, RNA in situ)
- Slc35a3 (solute carrier family 35 (UDP-N-acetylglucosamine (UDP-GlcNAc) transporter), member 3): (TS28, RNA in situ); (TS26, RNA in situ)
- Ccdc198 (coiled-coil domain containing 198): (TS26, RNA in situ)
- Ttr (transthyretin): (TS28, RNA in situ)
- Aldob (aldolase B, fructose-bisphosphate): (TS26, RNA in situ)
- Entpd5 (ectonucleoside triphosphate diphosphohydrolase 5): (TS28, RNA in situ)
- Aqp11 (aquaporin 11): (TS26, RNA in situ)
- Slc67a1 (solute carrier family 67 member 1): (TS28, RNA in situ)
- Slc6a19 (solute carrier family 6 (neurotransmitter transporter), member 19): (TS28, RNA in situ)
- Ass1 (argininosuccinate synthetase 1): (TS28, RNA in situ)
- Prnp (prion protein): (TS28, RNA in situ)
- Bdh2 (3-hydroxybutyrate dehydrogenase, type 2): (TS28, RNA in situ)
- Gpx6 (glutathione peroxidase 6): (TS26, RNA in situ)
- Kcnj16 (potassium inwardly-rectifying channel, subfamily J, member 16): (TS26, RNA in situ)
- Adk (adenosine kinase): (TS26, RNA in situ)
- Cryl1 (crystallin, lambda 1): (TS28, RNA in situ)
- Vil1 (villin 1): (TS26, RNA in situ)
- Slc4a11 (solute carrier family 4, sodium bicarbonate transporter-like, member 11): (TS26, RNA in situ)
- Slc6a20b (solute carrier family 6 (neurotransmitter transporter), member 20B): (TS28, RNA in situ)
- Ace2 (angiotensin converting enzyme 2): (TS26, RNA in situ)
- Fbp1 (fructose bisphosphatase 1): (TS28, RNA in situ)
- Cgref1 (cell growth regulator with EF hand domain 1): (TS28, RNA in situ)
- Hsd3b5 (hydroxy-delta-5-steroid dehydrogenase, 3 beta- and steroid delta-isomerase 5): (TS26, RNA in situ); (TS28, RNA in situ)
- Afm (afamin): (TS28, RNA in situ)
- Cldn2 (claudin 2): (TS26, RNA in situ)
- Slc7a13 (solute carrier family 7, (cationic amino acid transporter, y+ system) member 13): (TS28, RNA in situ); (TS26, RNA in situ)
- Zfp91 (zinc finger protein 91): (TS27, RNA in situ)
- Casr (calcium-sensing receptor): (TS26, RNA in situ)
- Cyp7b1 (cytochrome P450, family 7, subfamily b, polypeptide 1): (TS28, RNA in situ)
- Slc22a2 (solute carrier family 22 (organic cation transporter), member 2): (TS28, RNA in situ)
- Afp (alpha fetoprotein): (TS26, RNA in situ)
- Tmem176a (transmembrane protein 176A): (TS28, RNA in situ); (TS26, RNA in situ)
- Akr1c6 (aldo-keto reductase family 1, member C6): (TS26, RNA in situ)
- Slc22a13 (solute carrier family 22 (organic cation transporter), member 13): (TS28, RNA in situ); (TS26, RNA in situ)
- Slc3a1 (solute carrier family 3, member 1): (TS26, RNA in situ); (TS28, RNA in situ)
- Slc2a5 (solute carrier family 2 (facilitated glucose transporter), member 5): (TS26, RNA in situ)
- Eci2 (enoyl-Coenzyme A delta isomerase 2): (TS28, RNA in situ)
- Slco1a6 (solute carrier organic anion transporter family, member 1a6): (TS28, RNA in situ)
- Slc17a3 (solute carrier family 17 (sodium phosphate), member 3): (TS28, RNA in situ)
- C1qtnf3 (C1q and tumor necrosis factor related protein 3): (TS28, RNA in situ)
- Gk (glycerol kinase): (TS28, RNA in situ)
- Glyctk (glycerate kinase): (TS28, RNA in situ)
- 0610005C13Rik (RIKEN cDNA 0610005C13 gene): (TS25, RNA in situ); (TS28, RNA in situ)
- Clrn3 (clarin 3): (TS28, RNA in situ)
- Nudt19 (nudix hydrolase 19): (TS28, RNA in situ); (TS26, RNA in situ)
- Neurod4 (neurogenic differentiation 4): (TS27, RNA in situ)
- Aadat (aminoadipate aminotransferase): (TS28, RNA in situ); (TS26, RNA in situ)
- Aldh1l1 (aldehyde dehydrogenase 1 family, member L1): (TS28, RNA in situ)
